Organism: Homo sapiens
Source: Enrichr library Rummagene signatures
Set type: gene sets mined from supplementary tables of open-access papers
Resource: https://rummagene.com/

Labelled down (46):
ADH4, RNF125, TUBB2A, PKLR, UGT2B28, ART4, HEG1, ABAT, ADH1A, SYT7, ACSS2, TP53INP2, UGT2B11, FMO5, ARG1, HAO2, AQP9, THRSP, UGT2B17, BRINP1, ADH1C, UGT2B7, UGT2B10, TLR4, SLC22A10,
CXCL10, G6PC1, ANKRD1, SLC22A9, UGT2B15, SLC6A1, TNFSF10, DIO1, CYP39A1, OTC, SPP2, SLC22A25, PID1, F13B, ABCB11, UGT2B4, CPS1, SERPIND1, AASS, HSD17B13, ADH1B

Set: PMC7415755-204 2020 2808 MOESM2 ESM.xlsx-significant genes-PFOA 24 Down
Study: PMC7415755
